# monocyte activation involved in immune response

Organism: Mus musculus
Source: Gene Ontology annotations
Aspect: biological process
Evidence codes: IEA electronic annotation; IMP mutant phenotype; ISO sequence orthology

The change in morphology and behavior of a monocyte resulting from exposure to a cytokine, chemokine, cellular ligand, or soluble factor, leading to the initiation or perpetuation of an immune response.

Genes annotated directly (1):
- Dysf (dysferlin): acts upstream of or within, IMP PMID:18276788; ISO PMID:18276788 | involved in, IEA

Identifier: GO:0002280
Parent terms: is a myeloid cell activation involved in immune response; is a monocyte activation
